Organism: Homo sapiens
Source: Harmonizome dataset HMDB Metabolites of Enzymes
Set type: metabolite
Association: protein-metabolite associations by manual literature curation
Measurement: association by literature curation

Genes (42):
ABHD4, ATP10A, ATP10B, ATP10D, ATP11A, ATP11B, ATP11C, ATP8A1, ATP8A2, ATP8B1, ATP8B2, ATP8B3, ATP8B4, ATP9A, CEPT1, NAPEPLD, PEBP1, PEBP4, PEMT, PISD, PLA2G10, PLA2G12B, PLA2G1B, PLA2G2D, PLA2G2E,
PLA2G2F, PLA2G3, PLA2G4A, PLA2G4B, PLA2G5, PLA2G6, PLD1, PLD2, PLD3, PLD4, PLSCR1, PLSCR2, PLSCR3, PLSCR4, PLSCR5, PLTP, SELENOI

Gene set: PE(15:0/22:0)
Link: http://www.hmdb.ca/metabolites/HMDB08907
